Relations of Homo sapiens C11orf52 in curated interaction databases, through Pathway Commons

C11orf52 interacts with ABCC1 (BioGRID) [PMID 34079125]; ABCC5 (BioGRID) [PMID 34079125]; ABI1 (BioGRID) [PMID 34079125]; ABLIM1 (BioGRID) [PMID 34079125]; ACBD3 (BioGRID) [PMID 34079125]; ACOT9 (BioGRID) [PMID 34079125]; ADCY9 (BioGRID) [PMID 34079125]; ADD1 (BioGRID) [PMID 34079125]; ADD2 (BioGRID) [PMID 34079125]; ADD3 (BioGRID) [PMID 34079125]; ADGRL2 (BioGRID) [PMID 34079125]; AFG3L2 (BioGRID) [PMID 34079125]; AGPAT1 (BioGRID) [PMID 34079125]; AHCYL1 (BioGRID) [PMID 34079125]; AHCYL2 (BioGRID) [PMID 34079125]; AKAP12 (BioGRID) [PMID 34079125]; AKAP5 (BioGRID) [PMID 34079125]; AKT2 (BioGRID) [PMID 34079125]; ALCAM (BioGRID) [PMID 34079125]; AMOT (BioGRID) [PMID 34079125]; ANK3 (BioGRID) [PMID 34079125]; ANKRD26 (BioGRID) [PMID 34079125]; ANKRD50 (BioGRID) [PMID 34079125]; APP (BioGRID) [PMID 21832049]; ARAP2 (BioGRID) [PMID 34079125].
C11orf52 interacts with ARF1 (BioGRID) [PMID 34079125]; ARHGAP21 (BioGRID) [PMID 34079125]; ARHGAP32 (BioGRID) [PMID 34079125]; ARL13B (BioGRID) [PMID 34079125]; ARVCF (BioGRID) [PMID 34079125]; ATP13A3 (BioGRID) [PMID 34079125]; ATP1A1 (BioGRID) [PMID 34079125]; ATP2B1 (BioGRID) [PMID 34079125]; ATP2B4 (BioGRID) [PMID 34079125]; ATP7A (BioGRID) [PMID 34079125]; BAIAP2 (BioGRID) [PMID 34079125]; BAIAP2L1 (BioGRID) [PMID 34079125]; BASP1 (BioGRID) [PMID 34079125]; BRAF (BioGRID) [PMID 34079125]; BSG (BioGRID) [PMID 34079125]; C1orf198 (BioGRID) [PMID 34079125]; C2CD5 (BioGRID) [PMID 34079125]; CACHD1 (BioGRID) [PMID 34079125]; CARMIL1 (BioGRID) [PMID 34079125]; CASK (BioGRID) [PMID 34079125]; CASKIN2 (BioGRID) [PMID 34079125]; CAV1 (BioGRID) [PMID 34079125]; CBARP (BioGRID) [PMID 34079125]; CCDC8 (BioGRID) [PMID 34079125]; CCDC88A (BioGRID) [PMID 34079125].
C11orf52 interacts with CCT4 (BioGRID) [PMID 34079125]; CDC42BPA (BioGRID) [PMID 34079125]; CDC42BPB (BioGRID) [PMID 34079125]; CDC42EP1 (BioGRID) [PMID 34079125]; CDC42EP4 (BioGRID) [PMID 34079125]; CDCA3 (BioGRID) [PMID 34079125]; CDIPT (BioGRID) [PMID 34079125]; CDK16 (BioGRID) [PMID 34079125]; CEMIP2 (BioGRID) [PMID 34079125]; CEP89 (BioGRID) [PMID 34079125]; CNNM3 (BioGRID) [PMID 34079125]; CNNM4 (BioGRID) [PMID 34079125]; CNP (BioGRID) [PMID 34079125]; CPNE8 (BioGRID) [PMID 34079125]; CTNNA1 (BioGRID) [PMID 34079125]; CTNNAL1 (BioGRID) [PMID 34079125]; CTNNB1 (BioGRID) [PMID 34079125]; CTNND1 (BioGRID) [PMID 34079125]; CXADR (BioGRID) [PMID 34079125]; CYFIP1 (BioGRID) [PMID 34079125]; DAB2IP (BioGRID) [PMID 34079125]; DEPDC1B (BioGRID) [PMID 34079125]; DIP2A (BioGRID) [PMID 34079125]; DIP2B (BioGRID) [PMID 34079125]; DLG1 (BioGRID) [PMID 34079125].
C11orf52 interacts with DLG3 (BioGRID) [PMID 34079125]; DLG5 (BioGRID) [PMID 34079125]; DNAJA2 (BioGRID) [PMID 34079125]; DOCK7 (BioGRID) [PMID 34079125]; DOCK9 (BioGRID) [PMID 34079125]; DSC2 (BioGRID) [PMID 34079125]; DSG2 (BioGRID) [PMID 34079125]; DST (BioGRID) [PMID 34079125]; DTNA (BioGRID) [PMID 34079125]; EFNB1 (BioGRID) [PMID 34079125]; EFNB2 (BioGRID) [PMID 34079125]; EFR3A (BioGRID) [PMID 34079125]; EFR3B (BioGRID) [PMID 34079125]; EGFR (BioGRID) [PMID 34079125]; EHBP1 (BioGRID) [PMID 34079125]; EPB41 (BioGRID) [PMID 34079125]; EPB41L1 (BioGRID) [PMID 34079125]; EPB41L2 (BioGRID) [PMID 34079125]; EPB41L3 (BioGRID) [PMID 34079125]; EPB41L4B (BioGRID) [PMID 34079125]; EPB41L5 (BioGRID) [PMID 34079125]; EPHA2 (BioGRID) [PMID 34079125]; EPHA3 (BioGRID) [PMID 34079125]; EPHA7 (BioGRID) [PMID 34079125]; EPHB4 (BioGRID) [PMID 34079125].
C11orf52 interacts with EPS8 (BioGRID) [PMID 34079125]; ERBB2 (BioGRID) [PMID 34079125]; ERBIN (BioGRID) [PMID 34079125]; ESR2 (BioGRID) [PMID 29509190]; ESYT1 (BioGRID) [PMID 34079125]; ESYT2 (BioGRID) [PMID 34079125]; EXOC3 (BioGRID) [PMID 34079125]; FAM131B (BioGRID) [PMID 34079125]; FAM135A (BioGRID) [PMID 34079125]; FAM171A1 (BioGRID) [PMID 34079125]; FAM171A2 (BioGRID) [PMID 34079125]; FAM171B (BioGRID) [PMID 34079125]; FAM83B (BioGRID) [PMID 34079125]; FARP1 (BioGRID) [PMID 34079125]; FARP2 (BioGRID) [PMID 34079125]; FBXO17 (BioGRID) [PMID 34079125]; FCHO2 (BioGRID) [PMID 34079125]; FERMT2 (BioGRID) [PMID 34079125]; FLOT2 (BioGRID) [PMID 34079125]; FLRT3 (BioGRID) [PMID 34079125]; FLVCR1 (BioGRID) [PMID 34079125]; FMN2 (BioGRID) [PMID 34079125]; FRS2 (BioGRID) [PMID 34079125]; GAB1 (BioGRID) [PMID 34079125]; GPRIN1 (BioGRID) [PMID 34079125].
C11orf52 interacts with GPRIN3 (BioGRID) [PMID 34079125]; GRIP1 (BioGRID) [PMID 34079125]; HGS (BioGRID) [PMID 34079125]; HLA-A (BioGRID) [PMID 34079125]; HNF4A (BIND) [PMID 14988562]; HRAS (BioGRID) [PMID 30639242]; IGF1R (BioGRID) [PMID 34079125]; IGSF3 (BioGRID) [PMID 34079125]; INSR (BioGRID) [PMID 34079125]; IQGAP1 (BioGRID) [PMID 34079125]; IQGAP2 (BioGRID) [PMID 34079125]; IRS4 (BioGRID) [PMID 34079125]; ITCH (BioGRID) [PMID 34079125]; ITGA6 (BioGRID) [PMID 34079125]; ITGB1 (BioGRID) [PMID 34079125]; JAG2 (BioGRID) [PMID 34079125]; JPH1 (BioGRID) [PMID 34079125]; JUP (BioGRID) [PMID 34079125]; KIAA1549 (BioGRID) [PMID 34079125]; KIDINS220 (BioGRID) [PMID 34079125]; KIRREL1 (BioGRID) [PMID 34079125]; LLGL1 (BioGRID) [PMID 34079125]; LNPEP (BioGRID) [PMID 34079125]; LONP1 (BioGRID) [PMID 34079125]; LRRC57 (BioGRID) [PMID 34079125].
C11orf52 interacts with LRRK1 (BioGRID) [PMID 29513927]; LSR (BioGRID) [PMID 34079125]; LYN (BioGRID) [PMID 34079125]; LZTS2 (BioGRID) [PMID 34079125]; MACF1 (BioGRID) [PMID 34079125]; MAGI1 (IntAct/BioGRID) [PMID 28514442, 34079125]; MAP3K21 (BioGRID) [PMID 34079125]; MAP4K4 (BioGRID) [PMID 34079125]; MAP4K5 (BioGRID) [PMID 34079125]; MARCKS (BioGRID) [PMID 34079125]; MARK1 (BioGRID) [PMID 34079125]; MARK2 (BioGRID) [PMID 34079125]; MARK3 (BioGRID) [PMID 34079125]; MARVELD2 (BioGRID) [PMID 34079125]; MCAM (BioGRID) [PMID 34079125]; MET (BioGRID) [PMID 34079125]; MICAL3 (BioGRID) [PMID 34079125]; MINK1 (BioGRID) [PMID 34079125]; MPDZ (BioGRID) [PMID 34079125]; MPP7 (BioGRID) [PMID 34079125]; MPZL1 (BioGRID) [PMID 34079125]; MYO1B (BioGRID) [PMID 34079125]; MYO1C (BioGRID) [PMID 34079125]; MYO1D (BioGRID) [PMID 34079125]; NDRG1 (BioGRID) [PMID 34079125].
C11orf52 interacts with NECTIN2 (BioGRID) [PMID 34079125]; NF2 (BioGRID) [PMID 34079125]; NHSL3 (BioGRID) [PMID 34079125]; NIBAN2 (BioGRID) [PMID 34079125]; NISCH (BioGRID) [PMID 34079125]; NOC2L (BioGRID) [PMID 34079125]; NOS1AP (BioGRID) [PMID 34079125]; NOTCH1 (BioGRID) [PMID 34079125]; NOTCH2 (BioGRID) [PMID 34079125]; NUMB (BioGRID) [PMID 34079125]; NUMBL (BioGRID) [PMID 34079125]; NUP93 (BioGRID) [PMID 34079125]; OCLN (BioGRID) [PMID 34079125]; OSBPL8 (BioGRID) [PMID 34079125]; PACSIN2 (BioGRID) [PMID 34079125]; PAK4 (BioGRID) [PMID 34079125]; PALM (BioGRID) [PMID 34079125]; PALM2AKAP2 (BioGRID) [PMID 34079125]; PALS2 (BioGRID) [PMID 34079125]; PARD3 (BioGRID) [PMID 34079125]; PCDH7 (BioGRID) [PMID 34079125]; PEAK1 (BioGRID) [PMID 34079125]; PHACTR4 (BioGRID) [PMID 34079125]; PHLDB2 (BioGRID) [PMID 34079125]; PI4KA (BioGRID) [PMID 34079125].
C11orf52 interacts with PICALM (BioGRID) [PMID 34079125]; PIK3R1 (BioGRID) [PMID 34079125]; PIK3R2 (BioGRID) [PMID 34079125]; PIP5K1A (BioGRID) [PMID 34079125]; PKHD1 (BioGRID) [PMID 34079125]; PKP2 (BioGRID) [PMID 34079125]; PKP4 (BioGRID) [PMID 34079125]; PLCB1 (BioGRID) [PMID 34079125]; PLCH1 (BioGRID) [PMID 34079125]; PLCL2 (BioGRID) [PMID 34079125]; PLEKHA1 (BioGRID) [PMID 34079125]; PLEKHA5 (BioGRID) [PMID 34079125]; PLEKHA7 (BioGRID) [PMID 34079125]; PLK1 (BioGRID) [PMID 34079125]; PLXNA1 (BioGRID) [PMID 34079125]; PPFIA1 (BioGRID) [PMID 34079125]; PPFIBP1 (BioGRID) [PMID 34079125]; PRPF6 (BioGRID) [PMID 34079125]; PSD3 (BioGRID) [PMID 34079125]; PSMC1 (BioGRID) [PMID 34079125]; PTK7 (BioGRID) [PMID 34079125]; PTPN13 (BioGRID) [PMID 34079125]; PTPN14 (BioGRID) [PMID 34079125]; PTPRF (BioGRID) [PMID 34079125]; PTPRG (BioGRID) [PMID 34079125].
C11orf52 interacts with RAB23 (BioGRID) [PMID 34079125]; RAI14 (BioGRID) [PMID 34079125]; RASA3 (BioGRID) [PMID 34079125]; RASAL2 (BioGRID) [PMID 34079125]; RELL1 (BioGRID) [PMID 34079125]; RFTN1 (BioGRID) [PMID 34079125]; RICTOR (BioGRID) [PMID 34079125]; RMC1 (IntAct/BioGRID) [PMID 32296183]; ROBO1 (BioGRID) [PMID 34079125]; ROR2 (BioGRID) [PMID 34079125]; RPL10 (BioGRID) [PMID 34079125]; RPL3 (BioGRID) [PMID 34079125]; RPS27A (BioGRID) [PMID 34079125]; SBF1 (BioGRID) [PMID 34079125]; SCAMP1 (BioGRID) [PMID 34079125]; SCARB1 (BioGRID) [PMID 34079125]; SCRIB (BioGRID) [PMID 34079125]; SCYL2 (BioGRID) [PMID 34079125]; SEMA4C (BioGRID) [PMID 34079125]; SEMA6A (BioGRID) [PMID 34079125]; SEPTIN7 (BioGRID) [PMID 34079125]; SFXN1 (BioGRID) [PMID 34079125]; SH3BP4 (BioGRID) [PMID 34079125]; SHB (BioGRID) [PMID 34079125]; SIPA1L3 (BioGRID) [PMID 34079125].
C11orf52 interacts with SIRT2 (BioGRID) [PMID 34079125]; SLC12A2 (BioGRID) [PMID 34079125]; SLC12A7 (BioGRID) [PMID 34079125]; SLC19A1 (BioGRID) [PMID 34079125]; SLC1A5 (BioGRID) [PMID 34079125]; SLC25A13 (BioGRID) [PMID 34079125]; SLC29A1 (BioGRID) [PMID 34079125]; SLC2A1 (BioGRID) [PMID 34079125]; SLC30A1 (BioGRID) [PMID 34079125]; SLC38A1 (BioGRID) [PMID 34079125]; SLC38A2 (BioGRID) [PMID 34079125]; SLC39A10 (BioGRID) [PMID 34079125]; SLC39A14 (BioGRID) [PMID 34079125]; SLC39A6 (BioGRID) [PMID 34079125]; SLC3A2 (BioGRID) [PMID 34079125]; SLC4A2 (BioGRID) [PMID 34079125]; SLC4A7 (BioGRID) [PMID 34079125]; SLC6A15 (BioGRID) [PMID 34079125]; SLC6A8 (BioGRID) [PMID 34079125]; SLC7A2 (BioGRID) [PMID 34079125]; SLC7A5 (BioGRID) [PMID 34079125]; SNAP23 (BioGRID) [PMID 34079125]; SNAP47 (BioGRID) [PMID 34079125]; SNX6 (BioGRID) [PMID 34079125]; SNX9 (BioGRID) [PMID 34079125].
C11orf52 interacts with SPECC1 (BioGRID) [PMID 34079125]; SPRY4 (BioGRID) [PMID 34079125]; SPTAN1 (BioGRID) [PMID 34079125]; SPTBN1 (BioGRID) [PMID 34079125]; SPTBN2 (BioGRID) [PMID 34079125]; SRGAP2 (BioGRID) [PMID 34079125]; SRPK1 (IntAct/BioGRID) [PMID 23602568]; STEAP3 (BioGRID) [PMID 34079125]; STON2 (BioGRID) [PMID 34079125]; STT3A (BioGRID) [PMID 34079125]; STXBP3 (BioGRID) [PMID 34079125]; TANC1 (BioGRID) [PMID 34079125]; TBC1D10B (BioGRID) [PMID 34079125]; TFRC (BioGRID) [PMID 34079125]; TIAM1 (BioGRID) [PMID 34079125]; TM9SF3 (BioGRID) [PMID 34079125]; TMEM51 (BioGRID) [PMID 34079125]; TNIK (BioGRID) [PMID 34079125]; TRIO (BioGRID) [PMID 34079125]; TUBB2A (BioGRID) [PMID 34079125]; TULP3 (BioGRID) [PMID 34079125]; UACA (BioGRID) [PMID 34079125]; UBA52 (BioGRID) [PMID 34079125]; UBB (BioGRID) [PMID 34079125]; UBC (BioGRID) [PMID 34079125].
C11orf52 interacts with UNC5B (BioGRID) [PMID 34079125]; UQCRC2 (BioGRID) [PMID 34079125]; USP31 (BioGRID) [PMID 34079125]; USP6NL (BioGRID) [PMID 34079125]; UTRN (BioGRID) [PMID 34079125]; VAMP2 (BioGRID) [PMID 34079125]; VAMP3 (BioGRID) [PMID 34079125]; VANGL1 (BioGRID) [PMID 34079125]; VANGL2 (BioGRID) [PMID 34079125]; WASF2 (BioGRID) [PMID 34079125]; WDR6 (BioGRID) [PMID 34079125]; XPO1 (BioGRID) [PMID 34079125]; XPR1 (BioGRID) [PMID 34079125]; YES1 (BioGRID) [PMID 34079125]; YKT6 (BioGRID) [PMID 34079125]; ZC3HAV1 (BioGRID) [PMID 34079125]; ZDHHC5 (BioGRID) [PMID 34079125].